ZGPAT (Homo sapiens): relations recorded in curated interaction databases

ZGPAT interacts with AIMP2 (IntAct/BioGRID) [PMID 25416956, 26871637, 32296183]; AMOTL2 (IntAct/BioGRID) [PMID 25416956, 26871637]; ANAPC15 (BioGRID) [PMID 33961781]; ANKRD50 (BioGRID) [PMID 33961781]; APBA1 (BioGRID) [PMID 33961781]; APEX1 (BioGRID) [PMID 28986522]; ATG16L1 (BioGRID) [PMID 30196744]; AURKA (BioGRID) [PMID 32989298]; BEND5 (IntAct/BioGRID) [PMID 25416956, 26871637]; BLZF1 (IntAct/BioGRID) [PMID 25416956, 26871637]; C1D (IntAct/BioGRID) [PMID 32296183]; CALR3 (BioGRID) [PMID 33961781]; CARD9 (IntAct/BioGRID) [PMID 32296183]; CARM1 (IntAct/BioGRID) [PMID 24981860]; CAVIN4 (IntAct/BioGRID) [PMID 32296183]; CCDC13 (IntAct/BioGRID) [PMID 32296183]; CCDC196 (IntAct/BioGRID) [PMID 32296183]; CCDC33 (BioGRID) [PMID 25416956, 26871637]; CCDC57 (IntAct/BioGRID) [PMID 25416956, 32296183]; CCHCR1 (IntAct/BioGRID) [PMID 32296183]; CCNDBP1 (IntAct/BioGRID) [PMID 21516116, 25416956]; CCNF (BioGRID) [PMID 33729478]; CDC37 (IntAct) [PMID 22939624]; CDCA7L (IntAct/BioGRID) [PMID 21516116, 26871637, 32296183]; CDR2 (IntAct/BioGRID) [PMID 26871637, 32296183].
ZGPAT interacts with CEP19 (BioGRID) [PMID 33961781]; CEP57L1 (BioGRID) [PMID 21516116]; CEP70 (IntAct/BioGRID) [PMID 25416956, 26871637, 31515488, 32296183]; CHD3 (IntAct) [PMID 19644445]; CHD4 (IntAct) [PMID 19644445]; CNKSR1 (IntAct/BioGRID) [PMID 32296183]; COG4 (BioGRID) [PMID 33961781]; CPLX2 (BioGRID) [PMID 33961781]; CTNNA1 (IntAct/BioGRID) [PMID 20936779]; CTNNA3 (IntAct) [PMID 32296183]; CTNNAL1 (IntAct/BioGRID) [PMID 24981860]; CYCS (BioGRID) [PMID 33961781]; DCLRE1B (IntAct/BioGRID) [PMID 24981860]; DDX23 (BioGRID) [PMID 28878014]; DDX55 (BioGRID) [PMID 33961781]; DHX15 (IntAct/BioGRID) [PMID 19644445, 25416956, 26871637, 28514442, 28878014, 32296183]; DMD (IntAct/BioGRID) [PMID 24981860]; DPPA4 (BioGRID) [PMID 26687479]; DTNA (IntAct/BioGRID) [PMID 24981860]; DTNB (IntAct/BioGRID) [PMID 24981860]; DVL2 (IntAct/BioGRID) [PMID 21516116, 27107012]; DYDC1 (IntAct/BioGRID) [PMID 25416956]; EFTUD2 (BioGRID) [PMID 28878014]; EGLN3 (BioGRID) [PMID 26972000]; EP400 (IntAct/BioGRID) [PMID 32296183].
ZGPAT interacts with ESR1 (IntAct/BioGRID) [PMID 31527615]; ESR2 (BioGRID) [PMID 29509190]; EZH1 (BioGRID) [PMID 33961781]; EZH2 (BioGRID) [PMID 27634302]; FADS3 (IntAct/BioGRID) [PMID 28514442]; FAM153B (IntAct/BioGRID) [PMID 28514442]; FAM9B (IntAct/BioGRID) [PMID 25416956]; GATAD2B (IntAct/BioGRID) [PMID 32296183]; GNL2 (BioGRID) [PMID 33961781]; GOLGA2 (IntAct/BioGRID) [PMID 25416956, 26871637, 27107012, 32296183]; GOLGA6L9 (IntAct/BioGRID) [PMID 32296183]; H2AJ (BioGRID) [PMID 33961781]; HAT1 (BioGRID) [PMID 24116224]; HDAC1 (IntAct/BioGRID) [PMID 19644445, 24116224]; HDAC2 (IntAct) [PMID 19644445]; HIF1AN (IntAct/BioGRID) [PMID 26972000]; HOOK2 (IntAct/BioGRID) [PMID 32296183]; HSF2BP (IntAct/BioGRID) [PMID 32296183]; HULC (BioGRID) [PMID 32572027]; ID2 (IntAct/BioGRID) [PMID 28514442]; IFI27L1 (BioGRID) [PMID 33961781]; IHO1 (BioGRID) [PMID 21516116]; IKZF3 (IntAct/BioGRID) [PMID 25416956, 26871637]; INSYN1 (BioGRID) [PMID 33961781]; KIAA1328 (IntAct/BioGRID) [PMID 32296183].
ZGPAT interacts with KIFC3 (IntAct/BioGRID) [PMID 21516116, 25416956, 26871637, 32296183]; KRT15 (IntAct/BioGRID) [PMID 25416956, 26871637]; KRT31 (IntAct/BioGRID) [PMID 32296183]; KRT40 (IntAct/BioGRID) [PMID 25416956, 26871637]; KRTAP19-7 (BioGRID) [PMID 33961781]; LCA5L (IntAct/BioGRID) [PMID 32296183]; LDHD (IntAct/BioGRID) [PMID 26496610]; LDOC1 (IntAct/BioGRID) [PMID 25416956, 31515488]; LINC02910 (BioGRID) [PMID 33961781]; LNX1 (IntAct/BioGRID) [PMID 32296183]; LSM2 (BioGRID) [PMID 28878014]; LSM3 (BioGRID) [PMID 28878014, 33961781]; LSM4 (BioGRID) [PMID 28878014]; LSM5 (IntAct/BioGRID) [PMID 28514442, 33961781]; LSM6 (BioGRID) [PMID 28878014]; LSM7 (BioGRID) [PMID 28878014]; LSM8 (BioGRID) [PMID 28878014]; LZTS1 (IntAct/BioGRID) [PMID 32296183]; LZTS2 (IntAct/BioGRID) [PMID 25416956, 26871637, 32296183]; MAB21L2 (BioGRID) [PMID 33961781]; MAP4K2 (BioGRID) [PMID 32640226]; MBD3 (IntAct) [PMID 19644445]; MID2 (IntAct/BioGRID) [PMID 25416956, 26871637, 32296183]; MIPOL1 (IntAct/BioGRID) [PMID 25416956, 26871637]; MNS1 (IntAct) [PMID 32296183].
ZGPAT interacts with MTA2 (IntAct/BioGRID) [PMID 19644445, 24116224]; MYC (BioGRID) [PMID 29467282]; NANOG (BioGRID) [PMID 26687479]; NCBP1 (IntAct) [PMID 19644445]; NEBL (IntAct/BioGRID) [PMID 26871637]; OPTN (IntAct) [PMID 32814053]; PCGF1 (BioGRID) [PMID 26687479]; PHC2 (IntAct/BioGRID) [PMID 25416956]; PNLIP (IntAct/BioGRID) [PMID 28514442, 33961781]; POU5F1 (BioGRID) [PMID 26687479]; PPIH (BioGRID) [PMID 28878014]; PPP1R13B (IntAct/BioGRID) [PMID 32296183]; PRPF3 (IntAct/BioGRID) [PMID 28514442, 28878014, 33961781]; PRPF31 (BioGRID) [PMID 28878014]; PRPF4 (IntAct/BioGRID) [PMID 24981860, 26496610, 28514442, 28878014, 33961781]; PRPF6 (BioGRID) [PMID 28878014]; PRPF8 (BioGRID) [PMID 28515276, 28878014]; PSENEN (BioGRID) [PMID 33961781]; RBBP4 (IntAct) [PMID 19644445]; RBBP7 (IntAct/BioGRID) [PMID 19644445, 24116224]; RIOK1 (BioGRID) [PMID 21081503]; RNPS1 (BioGRID) [PMID 33961781]; S100A10 (IntAct/BioGRID) [PMID 32296183]; SART1 (BioGRID) [PMID 28878014]; SART3 (BioGRID) [PMID 28878014, 33961781].
ZGPAT interacts with SCNM1 (IntAct/BioGRID) [PMID 32296183]; SERF2 (BioGRID) [PMID 33961781]; SERTAD3 (IntAct/BioGRID) [PMID 32296183]; SIN3A (IntAct) [PMID 19644445]; SNRNP200 (BioGRID) [PMID 28878014]; SNRNP27 (BioGRID) [PMID 28878014]; SNRNP40 (BioGRID) [PMID 28878014]; SNRPA1 (IntAct/BioGRID) [PMID 32296183]; SNRPB (BioGRID) [PMID 28878014, 33961781]; SNRPD1 (BioGRID) [PMID 28878014]; SNRPD2 (BioGRID) [PMID 28878014]; SNRPD3 (BioGRID) [PMID 28878014]; SNRPE (IntAct/BioGRID) [PMID 28514442, 28878014]; SNRPF (BioGRID) [PMID 28878014]; SNRPG (BioGRID) [PMID 28514442, 28878014]; SNRPGP15 (IntAct) [PMID 28514442]; SNTB1 (IntAct/BioGRID) [PMID 24981860]; SNTB2 (IntAct/BioGRID) [PMID 24981860]; SNU13 (BioGRID) [PMID 28878014]; SPAG5 (IntAct/BioGRID) [PMID 21516116]; SPCS1 (BioGRID) [PMID 33961781]; SPIN1 (IntAct/BioGRID) [PMID 26186194, 28514442, 33961781]; SSX2IP (IntAct/BioGRID) [PMID 21516116, 25416956, 26871637]; STAC3 (IntAct/BioGRID) [PMID 25416956]; SUMO1 (BioGRID) [PMID 33961781].
ZGPAT interacts with TADA2B (IntAct/BioGRID) [PMID 32296183]; TCF19 (IntAct) [PMID 32296183]; TERF2 (BioGRID) [PMID 20811636, 24981860]; TERF2IP (BioGRID) [PMID 24981860]; TFIP11 (IntAct/BioGRID) [PMID 25416956, 26871637, 27107012, 31515488, 32296183]; THAP1 (IntAct/BioGRID) [PMID 32296183]; THAP6 (IntAct/BioGRID) [PMID 32296183]; TLE5 (IntAct/BioGRID) [PMID 25416956, 26871637, 31515488, 32296183]; TOLLIP (BioGRID) [PMID 33961781]; TOP3B (BioGRID) [PMID 35748872]; TP53BP2 (IntAct/BioGRID) [PMID 25416956, 26871637, 32296183]; TRIM14 (IntAct/BioGRID) [PMID 32296183]; TRIM27 (IntAct/BioGRID) [PMID 25416956, 26871637, 31515488, 32296183]; TRIM54 (IntAct/BioGRID) [PMID 25416956]; TRIM67 (BioGRID) [PMID 36215168]; TXLNB (BioGRID) [PMID 33961781]; TXNL4A (BioGRID) [PMID 28878014]; UBXN11 (IntAct/BioGRID) [PMID 32296183]; UPF2 (BioGRID) [PMID 15231747]; USP39 (BioGRID) [PMID 28878014]; UTRN (IntAct/BioGRID) [PMID 24981860]; WDR5 (BioGRID) [PMID 33022573]; ZBTB44 (BioGRID) [PMID 33961781]; ZBTB8A (IntAct/BioGRID) [PMID 25416956, 26871637]; ZC2HC1B (IntAct/BioGRID) [PMID 32296183].
ZGPAT interacts with ZNF177 (IntAct/BioGRID) [PMID 32296183]; ZNF24 (IntAct/BioGRID) [PMID 32296183]; ZNF329 (IntAct/BioGRID) [PMID 32296183]; ZNF35 (IntAct) [PMID 32296183]; ZNF426 (IntAct/BioGRID) [PMID 32296183]; ZNF587 (IntAct/BioGRID) [PMID 32296183]; ZNF688 (IntAct/BioGRID) [PMID 32296183]; ZNF71 (IntAct/BioGRID) [PMID 32296183]; ZNF785 (BioGRID) [PMID 32296183]; ZRANB1 (BioGRID) [PMID 35944360]; ZSCAN22 (IntAct/BioGRID) [PMID 32296183]; ZXDB (IntAct/BioGRID) [PMID 32296183].